CCDC84
Homo sapiens, miEAA, NPInter mature

microRNAs (4):
- hsa-miR-27b-3p
- hsa-miR-874-3p
- hsa-miR-410-3p
- hsa-miR-342-3p
